Compounds and their targets, Probes & Drugs
Organism: Homo sapiens

DEMETHYLMEDICARPIN: NANH (biochemical pActivity 5.3)
ERYVARIN D: NANH (biochemical pActivity 5.64)
ERYSTAGALLIN A: NANH (biochemical pActivity 5.72); PTPN1 (biochemical pActivity 4.68)
CALOPOCARPIN: NANH (biochemical pActivity 5.74)
Flemiphilippinin A: NANH (biochemical pActivity 5.83)
ERYTHRIBYSSIN O: NANH (biochemical pActivity 5.9)
PD237682: NANH (biochemical pActivity 5.98); PTPN1 (biochemical pActivity 5.61)
Cristacarpin: NANH (biochemical pActivity 6.07)
CUDRAXANTHONE D: NANH (biochemical pActivity 6.19); SOAT2 (cellular pActivity 4.12); SOAT1 (cellular pActivity 4.24)
ERYSUBIN E: NANH (biochemical pActivity 6.26); PTPN1 (biochemical pActivity 5.06)
CUDRAXANTHONE L: NANH (biochemical pActivity 6.64); SOAT2 (cellular pActivity 4.13); SOAT1 (cellular pActivity 4.17)
AURICULASIN: NANH (biochemical pActivity 6.7); PTPN1 (biochemical pActivity 5.4)
CUDRAXANTHONE M: NANH (biochemical pActivity 6.73); SOAT1 (cellular pActivity 4.25); SOAT2 (cellular pActivity 4.63)
SMEATHXANTHONE A: NANH (biochemical pActivity 6.82)
HDHD4-IN-1: NANP (biochemical pActivity 4.96)
N3SA: NAPEPLD (binding agent; biochemical pActivity 7.48)
NITROCEFIN: NAPEPLD (biochemical pActivity 4.0); DAC (inhibitor; covalent)
ARN19874: NAPEPLD (inhibitor; biochemical pActivity 4.47)
LEI-401: NAPEPLD (inhibitor; biochemical pActivity 7.57)
ANTIPYRINE: NAPRT (biochemical pActivity 9.0); PTGS1 (inhibitor; drug target); PTGS2 (inhibitor)
Pyridine-3-sulfonic acid: NAPRT (biochemical pActivity 9.12)
ISONICOTINIC ACID: NAPRT (biochemical pActivity 9.12); HCAR2 (inhibitor)
PD013638: NAPRT (biochemical pActivity 9.25)
PD178503: NAT1 (biochemical pActivity 4.89); CA2 (biochemical pActivity 4.44)
PD227352: NAT1 (biochemical pActivity 5.41)
PD133989: NAT8L (inhibitor; biochemical pActivity 6.4)
PD195114: NBAE (inhibitor; covalent)
Obefazimod: NCBP1 (modulator; drug target); NCBP2 (modulator; drug target)
SODIUM VALERATE: NCE103 (biochemical pActivity 4.03); CA1 (biochemical pActivity 4.26)
Sodium propionate: NCE103 (biochemical pActivity 4.29); FFAR3 (biochemical pActivity 5.3)
Sodium L-Lactate: NCE103 (biochemical pActivity 4.33)
SODIUM ACETATE: NCE103 (biochemical pActivity 4.44); CA1 (biochemical pActivity 4.97)
SODIUM FORMATE: NCE103 (biochemical pActivity 4.46)
SODIUM BENZOATE: NCE103 (biochemical pActivity 4.61); CA2 (biochemical pActivity 4.52); CA4 (biochemical pActivity 4.13)
SODIUM MALEATE: NCE103 (biochemical pActivity 5.07)
PD182112: NCE103 (biochemical pActivity 5.1); CA1 (biochemical pActivity 5.1); CA2 (biochemical pActivity 5.06)
PD195305: NCEH1 (biochemical pActivity 4.05); FAAH (inhibitor; covalent; biochemical pActivity 9.27; cellular pActivity 8.92)
PD183169: NCEH1 (biochemical pActivity 4.22); FAAH (biochemical pActivity 6.22)
PD178760: NCEH1 (biochemical pActivity 4.6); FAAH (biochemical pActivity 8.7)
PD242611: NCEH1 (cellular pActivity 5.17)
